adherens junction (GO:0005912)
Homo sapiens, miEAA, GO Annotations indirect mature

microRNAs (1540):
hsa-let-7a-5p, hsa-let-7b-5p, hsa-let-7c-5p, hsa-let-7d-5p, hsa-let-7e-5p, hsa-let-7f-5p, hsa-let-7g-5p, hsa-let-7i-3p, hsa-let-7i-5p, hsa-miR-1-3p, hsa-miR-1-5p, hsa-miR-100-3p, hsa-miR-100-5p, hsa-miR-101-3p, hsa-miR-101-5p, hsa-miR-103a-2-5p, hsa-miR-103a-3p, hsa-miR-105-5p, hsa-miR-106a-3p, hsa-miR-106a-5p, hsa-miR-106b-5p, hsa-miR-107, hsa-miR-10a-3p, hsa-miR-10a-5p, hsa-miR-10b-3p,
hsa-miR-10b-5p, hsa-miR-1178-3p, hsa-miR-1180-3p, hsa-miR-1185-5p, hsa-miR-1193, hsa-miR-1197, hsa-miR-1199-5p, hsa-miR-1200, hsa-miR-1202, hsa-miR-1203, hsa-miR-1207-5p, hsa-miR-122-3p, hsa-miR-122-5p, hsa-miR-1224-3p, hsa-miR-1226-3p, hsa-miR-1226-5p, hsa-miR-1227-5p, hsa-miR-1228-3p, hsa-miR-1228-5p, hsa-miR-1229-3p, hsa-miR-1229-5p, hsa-miR-122b-5p, hsa-miR-1233-5p, hsa-miR-1234-3p, hsa-miR-1236-3p,
hsa-miR-1236-5p, hsa-miR-1237-3p, hsa-miR-1237-5p, hsa-miR-1238-3p, hsa-miR-1238-5p, hsa-miR-124-3p, hsa-miR-124-5p, hsa-miR-1243, hsa-miR-1244, hsa-miR-1245b-3p, hsa-miR-1247-3p, hsa-miR-1248, hsa-miR-1249-5p, hsa-miR-1250-3p, hsa-miR-1251-3p, hsa-miR-1252-3p, hsa-miR-1252-5p, hsa-miR-1253, hsa-miR-1257, hsa-miR-125a-3p, hsa-miR-125a-5p, hsa-miR-125b-1-3p, hsa-miR-125b-5p, hsa-miR-126-3p, hsa-miR-126-5p,
hsa-miR-1261, hsa-miR-1264, hsa-miR-1265, hsa-miR-1266-3p, hsa-miR-1268a, hsa-miR-1268b, hsa-miR-127-5p, hsa-miR-1270, hsa-miR-1271-3p, hsa-miR-1271-5p, hsa-miR-1273h-5p, hsa-miR-1275, hsa-miR-1276, hsa-miR-1277-3p, hsa-miR-1277-5p, hsa-miR-1279, hsa-miR-128-1-5p, hsa-miR-128-2-5p, hsa-miR-128-3p, hsa-miR-1281, hsa-miR-1283, hsa-miR-1285-3p, hsa-miR-1285-5p, hsa-miR-1287-3p, hsa-miR-1287-5p,
hsa-miR-129-5p, hsa-miR-1290, hsa-miR-1291, hsa-miR-1293, hsa-miR-1294, hsa-miR-1295a, hsa-miR-1295b-3p, hsa-miR-1295b-5p, hsa-miR-1296-5p, hsa-miR-1298-5p, hsa-miR-1299, hsa-miR-1301-3p, hsa-miR-1301-5p, hsa-miR-1303, hsa-miR-1304-3p, hsa-miR-1305, hsa-miR-1306-5p, hsa-miR-1307-3p, hsa-miR-130a-3p, hsa-miR-130b-3p, hsa-miR-130b-5p, hsa-miR-132-3p, hsa-miR-1321, hsa-miR-1323, hsa-miR-1324,
hsa-miR-133a-3p, hsa-miR-133a-5p, hsa-miR-134-5p, hsa-miR-1343-3p, hsa-miR-1343-5p, hsa-miR-135a-5p, hsa-miR-135b-3p, hsa-miR-135b-5p, hsa-miR-137-3p, hsa-miR-138-2-3p, hsa-miR-138-5p, hsa-miR-139-3p, hsa-miR-139-5p, hsa-miR-140-5p, hsa-miR-141-3p, hsa-miR-141-5p, hsa-miR-142-3p, hsa-miR-142-5p, hsa-miR-143-3p, hsa-miR-143-5p, hsa-miR-144-3p, hsa-miR-144-5p, hsa-miR-145-5p, hsa-miR-1468-3p, hsa-miR-146a-5p,
hsa-miR-146b-3p, hsa-miR-1470, hsa-miR-1471, hsa-miR-147a, hsa-miR-148a-3p, hsa-miR-148b-3p, hsa-miR-149-3p, hsa-miR-149-5p, hsa-miR-150-3p, hsa-miR-150-5p, hsa-miR-151a-3p, hsa-miR-151a-5p, hsa-miR-152-3p, hsa-miR-153-3p, hsa-miR-153-5p, hsa-miR-1537-5p, hsa-miR-1538, hsa-miR-155-5p, hsa-miR-15a-3p, hsa-miR-15a-5p, hsa-miR-15b-3p, hsa-miR-15b-5p, hsa-miR-16-1-3p, hsa-miR-16-5p, hsa-miR-17-3p,
hsa-miR-17-5p, hsa-miR-181a-5p, hsa-miR-181b-5p, hsa-miR-181c-3p, hsa-miR-181c-5p, hsa-miR-181d-5p, hsa-miR-182-5p, hsa-miR-1827, hsa-miR-183-3p, hsa-miR-183-5p, hsa-miR-184, hsa-miR-185-3p, hsa-miR-185-5p, hsa-miR-186-3p, hsa-miR-186-5p, hsa-miR-188-5p, hsa-miR-18a-3p, hsa-miR-18a-5p, hsa-miR-18b-5p, hsa-miR-1908-5p, hsa-miR-1909-3p, hsa-miR-190a-3p, hsa-miR-190a-5p, hsa-miR-190b-5p, hsa-miR-191-3p,
hsa-miR-1910-3p, hsa-miR-1912-3p, hsa-miR-1914-3p, hsa-miR-1915-3p, hsa-miR-1915-5p, hsa-miR-192-3p, hsa-miR-192-5p, hsa-miR-193a-3p, hsa-miR-193b-3p, hsa-miR-193b-5p, hsa-miR-194-3p, hsa-miR-194-5p, hsa-miR-195-5p, hsa-miR-196a-3p, hsa-miR-196a-5p, hsa-miR-196b-3p, hsa-miR-196b-5p, hsa-miR-197-5p, hsa-miR-1972, hsa-miR-1976, hsa-miR-199a-3p, hsa-miR-199a-5p, hsa-miR-199b-3p, hsa-miR-199b-5p, hsa-miR-19a-3p,
hsa-miR-19a-5p, hsa-miR-19b-1-5p, hsa-miR-19b-2-5p, hsa-miR-19b-3p, hsa-miR-200a-3p, hsa-miR-200a-5p, hsa-miR-200b-3p, hsa-miR-200c-3p, hsa-miR-200c-5p, hsa-miR-202-3p, hsa-miR-202-5p, hsa-miR-203a-3p, hsa-miR-203b-3p, hsa-miR-204-3p, hsa-miR-204-5p, hsa-miR-205-3p, hsa-miR-205-5p, hsa-miR-206, hsa-miR-208a-5p, hsa-miR-208b-5p, hsa-miR-20a-5p, hsa-miR-20b-3p, hsa-miR-20b-5p, hsa-miR-21-5p, hsa-miR-210-3p,
hsa-miR-211-5p, hsa-miR-2113, hsa-miR-2114-5p, hsa-miR-2115-5p, hsa-miR-2116-3p, hsa-miR-2116-5p, hsa-miR-212-3p, hsa-miR-212-5p, hsa-miR-214-3p, hsa-miR-214-5p, hsa-miR-215-5p, hsa-miR-216a-3p, hsa-miR-216a-5p, hsa-miR-216b-3p, hsa-miR-217-5p, hsa-miR-218-1-3p, hsa-miR-218-2-3p, hsa-miR-218-5p, hsa-miR-219a-1-3p, hsa-miR-219a-5p, hsa-miR-219b-3p, hsa-miR-22-5p, hsa-miR-221-3p, hsa-miR-222-3p, hsa-miR-222-5p,
hsa-miR-223-5p, hsa-miR-224-5p, hsa-miR-2276-3p, hsa-miR-2276-5p, hsa-miR-2278, hsa-miR-2355-5p, hsa-miR-2392, hsa-miR-23a-3p, hsa-miR-23a-5p, hsa-miR-23b-3p, hsa-miR-23b-5p, hsa-miR-24-3p, hsa-miR-2467-3p, hsa-miR-2467-5p, hsa-miR-25-3p, hsa-miR-25-5p, hsa-miR-2681-5p, hsa-miR-2682-5p, hsa-miR-26a-5p, hsa-miR-26b-5p, hsa-miR-27a-3p, hsa-miR-27a-5p, hsa-miR-27b-3p, hsa-miR-27b-5p, hsa-miR-28-3p,
hsa-miR-28-5p, hsa-miR-2861, hsa-miR-296-3p, hsa-miR-296-5p, hsa-miR-297, hsa-miR-298, hsa-miR-299-3p, hsa-miR-299-5p, hsa-miR-29a-3p, hsa-miR-29a-5p, hsa-miR-29b-3p, hsa-miR-29c-3p, hsa-miR-301a-3p, hsa-miR-301b-3p, hsa-miR-302a-3p, hsa-miR-302a-5p, hsa-miR-302b-3p, hsa-miR-302b-5p, hsa-miR-302c-3p, hsa-miR-302c-5p, hsa-miR-302d-3p, hsa-miR-302d-5p, hsa-miR-302e, hsa-miR-302f, hsa-miR-3065-5p,
hsa-miR-3074-5p, hsa-miR-30a-3p, hsa-miR-30a-5p, hsa-miR-30b-3p, hsa-miR-30b-5p, hsa-miR-30c-1-3p, hsa-miR-30c-2-3p, hsa-miR-30c-5p, hsa-miR-30d-3p, hsa-miR-30d-5p, hsa-miR-30e-3p, hsa-miR-30e-5p, hsa-miR-31-3p, hsa-miR-31-5p, hsa-miR-3115, hsa-miR-3116, hsa-miR-3117-5p, hsa-miR-3118, hsa-miR-3119, hsa-miR-3120-5p, hsa-miR-3122, hsa-miR-3126-5p, hsa-miR-3127-3p, hsa-miR-3129-3p, hsa-miR-3130-5p,
hsa-miR-3132, hsa-miR-3134, hsa-miR-3135b, hsa-miR-3136-5p, hsa-miR-3143, hsa-miR-3144-3p, hsa-miR-3144-5p, hsa-miR-3145-3p, hsa-miR-3148, hsa-miR-3149, hsa-miR-3150a-3p, hsa-miR-3150b-3p, hsa-miR-3151-5p, hsa-miR-3152-3p, hsa-miR-3152-5p, hsa-miR-3153, hsa-miR-3154, hsa-miR-3157-5p, hsa-miR-3158-5p, hsa-miR-3159, hsa-miR-3160-3p, hsa-miR-3161, hsa-miR-3162-3p, hsa-miR-3162-5p, hsa-miR-3163,
hsa-miR-3164, hsa-miR-3165, hsa-miR-3166, hsa-miR-3167, hsa-miR-3170, hsa-miR-3171, hsa-miR-3174, hsa-miR-3175, hsa-miR-3176, hsa-miR-3178, hsa-miR-3179, hsa-miR-3180-5p, hsa-miR-3183, hsa-miR-3184-5p, hsa-miR-3185, hsa-miR-3187-3p, hsa-miR-3187-5p, hsa-miR-3189-3p, hsa-miR-3190-3p, hsa-miR-3191-3p, hsa-miR-3192-3p, hsa-miR-3192-5p, hsa-miR-3194-3p, hsa-miR-3194-5p, hsa-miR-3199,
hsa-miR-32-3p, hsa-miR-32-5p, hsa-miR-3201, hsa-miR-3202, hsa-miR-320a-3p, hsa-miR-320b, hsa-miR-320c, hsa-miR-320d, hsa-miR-323a-5p, hsa-miR-324-3p, hsa-miR-324-5p, hsa-miR-325, hsa-miR-326, hsa-miR-328-3p, hsa-miR-328-5p, hsa-miR-329-3p, hsa-miR-329-5p, hsa-miR-330-3p, hsa-miR-330-5p, hsa-miR-331-3p, hsa-miR-331-5p, hsa-miR-335-3p, hsa-miR-335-5p, hsa-miR-337-3p, hsa-miR-338-3p,
hsa-miR-339-5p, hsa-miR-33a-3p, hsa-miR-33a-5p, hsa-miR-33b-3p, hsa-miR-33b-5p, hsa-miR-340-3p, hsa-miR-340-5p, hsa-miR-342-3p, hsa-miR-342-5p, hsa-miR-345-3p, hsa-miR-346, hsa-miR-34a-3p, hsa-miR-34a-5p, hsa-miR-34b-3p, hsa-miR-34b-5p, hsa-miR-34c-3p, hsa-miR-34c-5p, hsa-miR-3529-3p, hsa-miR-3606-3p, hsa-miR-3609, hsa-miR-361-3p, hsa-miR-361-5p, hsa-miR-3611, hsa-miR-3612, hsa-miR-3613-3p,
hsa-miR-3614-3p, hsa-miR-3614-5p, hsa-miR-3615, hsa-miR-3616-5p, hsa-miR-3618, hsa-miR-3619-3p, hsa-miR-3619-5p, hsa-miR-362-3p, hsa-miR-3622b-5p, hsa-miR-363-3p, hsa-miR-363-5p, hsa-miR-3646, hsa-miR-3649, hsa-miR-3650, hsa-miR-3652, hsa-miR-3654, hsa-miR-3658, hsa-miR-365a-3p, hsa-miR-365a-5p, hsa-miR-365b-3p, hsa-miR-365b-5p, hsa-miR-3660, hsa-miR-3662, hsa-miR-3663-5p, hsa-miR-3664-3p,
hsa-miR-3665, hsa-miR-3666, hsa-miR-3667-3p, hsa-miR-367-3p, hsa-miR-367-5p, hsa-miR-3672, hsa-miR-3674, hsa-miR-3677-5p, hsa-miR-3679-3p, hsa-miR-3679-5p, hsa-miR-3680-3p, hsa-miR-3681-3p, hsa-miR-3681-5p, hsa-miR-3682-5p, hsa-miR-3685, hsa-miR-3686, hsa-miR-3688-3p, hsa-miR-3688-5p, hsa-miR-3689a-3p, hsa-miR-3689b-3p, hsa-miR-3689c, hsa-miR-3689d, hsa-miR-369-3p, hsa-miR-3691-5p, hsa-miR-370-3p,
hsa-miR-3714, hsa-miR-371a-3p, hsa-miR-371a-5p, hsa-miR-371b-3p, hsa-miR-371b-5p, hsa-miR-372-3p, hsa-miR-372-5p, hsa-miR-373-3p, hsa-miR-373-5p, hsa-miR-374a-5p, hsa-miR-374b-3p, hsa-miR-374b-5p, hsa-miR-375-3p, hsa-miR-376a-3p, hsa-miR-376a-5p, hsa-miR-376b-5p, hsa-miR-376c-3p, hsa-miR-376c-5p, hsa-miR-377-3p, hsa-miR-377-5p, hsa-miR-378a-3p, hsa-miR-378a-5p, hsa-miR-378g, hsa-miR-378j, hsa-miR-379-3p,
hsa-miR-380-5p, hsa-miR-382-3p, hsa-miR-383-3p, hsa-miR-383-5p, hsa-miR-384, hsa-miR-3911, hsa-miR-3912-3p, hsa-miR-3913-5p, hsa-miR-3916, hsa-miR-3917, hsa-miR-3918, hsa-miR-3920, hsa-miR-3921, hsa-miR-3922-3p, hsa-miR-3922-5p, hsa-miR-3923, hsa-miR-3924, hsa-miR-3925-3p, hsa-miR-3926, hsa-miR-3927-3p, hsa-miR-3929, hsa-miR-3934-3p, hsa-miR-3934-5p, hsa-miR-3936, hsa-miR-3939,
hsa-miR-3940-5p, hsa-miR-3941, hsa-miR-3942-3p, hsa-miR-3942-5p, hsa-miR-3943, hsa-miR-3945, hsa-miR-3972, hsa-miR-3973, hsa-miR-3978, hsa-miR-409-3p, hsa-miR-410-3p, hsa-miR-411-3p, hsa-miR-411-5p, hsa-miR-412-3p, hsa-miR-421, hsa-miR-423-3p, hsa-miR-423-5p, hsa-miR-424-5p, hsa-miR-425-5p, hsa-miR-4252, hsa-miR-4253, hsa-miR-4255, hsa-miR-4257, hsa-miR-4258, hsa-miR-4259,
hsa-miR-4260, hsa-miR-4262, hsa-miR-4263, hsa-miR-4264, hsa-miR-4267, hsa-miR-4268, hsa-miR-4270, hsa-miR-4271, hsa-miR-4272, hsa-miR-4273, hsa-miR-4275, hsa-miR-4276, hsa-miR-4279, hsa-miR-4281, hsa-miR-4282, hsa-miR-4284, hsa-miR-4287, hsa-miR-4289, hsa-miR-429, hsa-miR-4292, hsa-miR-4293, hsa-miR-4294, hsa-miR-4295, hsa-miR-4297, hsa-miR-4299,
hsa-miR-4300, hsa-miR-4303, hsa-miR-4305, hsa-miR-4306, hsa-miR-4307, hsa-miR-4308, hsa-miR-4310, hsa-miR-4311, hsa-miR-4312, hsa-miR-4313, hsa-miR-4314, hsa-miR-4316, hsa-miR-4319, hsa-miR-432-3p, hsa-miR-432-5p, hsa-miR-4320, hsa-miR-4324, hsa-miR-4328, hsa-miR-433-3p, hsa-miR-4421, hsa-miR-4422, hsa-miR-4423-3p, hsa-miR-4424, hsa-miR-4425, hsa-miR-4427,
hsa-miR-4428, hsa-miR-4429, hsa-miR-4430, hsa-miR-4433a-3p, hsa-miR-4433a-5p, hsa-miR-4433b-3p, hsa-miR-4433b-5p, hsa-miR-4434, hsa-miR-4435, hsa-miR-4436b-3p, hsa-miR-4438, hsa-miR-4439, hsa-miR-4441, hsa-miR-4443, hsa-miR-4445-3p, hsa-miR-4445-5p, hsa-miR-4446-3p, hsa-miR-4446-5p, hsa-miR-4447, hsa-miR-4448, hsa-miR-4449, hsa-miR-4453, hsa-miR-4454, hsa-miR-4455, hsa-miR-4457,
hsa-miR-4458, hsa-miR-4463, hsa-miR-4464, hsa-miR-4468, hsa-miR-4469, hsa-miR-4470, hsa-miR-4472, hsa-miR-4473, hsa-miR-4474-3p, hsa-miR-4475, hsa-miR-4476, hsa-miR-4477a, hsa-miR-4477b, hsa-miR-4478, hsa-miR-448, hsa-miR-4480, hsa-miR-4481, hsa-miR-4482-5p, hsa-miR-4483, hsa-miR-4484, hsa-miR-4486, hsa-miR-4487, hsa-miR-4488, hsa-miR-4489, hsa-miR-4491,
hsa-miR-4492, hsa-miR-4497, hsa-miR-4498, hsa-miR-4499, hsa-miR-449a, hsa-miR-449b-3p, hsa-miR-449b-5p, hsa-miR-449c-5p, hsa-miR-4500, hsa-miR-4501, hsa-miR-4502, hsa-miR-4503, hsa-miR-4505, hsa-miR-4507, hsa-miR-450a-1-3p, hsa-miR-450a-2-3p, hsa-miR-450b-5p, hsa-miR-4510, hsa-miR-4511, hsa-miR-4512, hsa-miR-4513, hsa-miR-4514, hsa-miR-4515, hsa-miR-4516, hsa-miR-4517,
hsa-miR-4519, hsa-miR-451b, hsa-miR-452-3p, hsa-miR-452-5p, hsa-miR-4520-3p, hsa-miR-4524a-3p, hsa-miR-4524a-5p, hsa-miR-4524b-5p, hsa-miR-4525, hsa-miR-4526, hsa-miR-4530, hsa-miR-4531, hsa-miR-4533, hsa-miR-4534, hsa-miR-4536-5p, hsa-miR-4538, hsa-miR-4539, hsa-miR-454-3p, hsa-miR-455-3p, hsa-miR-455-5p, hsa-miR-4632-5p, hsa-miR-4633-3p, hsa-miR-4635, hsa-miR-4638-5p, hsa-miR-4639-3p,
hsa-miR-4639-5p, hsa-miR-4640-3p, hsa-miR-4641, hsa-miR-4642, hsa-miR-4643, hsa-miR-4644, hsa-miR-4645-3p, hsa-miR-4646-3p, hsa-miR-4646-5p, hsa-miR-4648, hsa-miR-4649-3p, hsa-miR-4649-5p, hsa-miR-4650-3p, hsa-miR-4650-5p, hsa-miR-4651, hsa-miR-4652-3p, hsa-miR-4652-5p, hsa-miR-4653-3p, hsa-miR-4653-5p, hsa-miR-4654, hsa-miR-4657, hsa-miR-4659a-3p, hsa-miR-4659b-3p, hsa-miR-4660, hsa-miR-4661-5p,
hsa-miR-4662a-3p, hsa-miR-4662a-5p, hsa-miR-4664-5p, hsa-miR-4665-5p, hsa-miR-4667-3p, hsa-miR-4667-5p, hsa-miR-4668-3p, hsa-miR-4668-5p, hsa-miR-4670-3p, hsa-miR-4671-3p, hsa-miR-4676-3p, hsa-miR-4676-5p, hsa-miR-4677-5p, hsa-miR-4678, hsa-miR-4680-3p, hsa-miR-4680-5p, hsa-miR-4684-5p, hsa-miR-4685-3p, hsa-miR-4685-5p, hsa-miR-4687-3p, hsa-miR-4687-5p, hsa-miR-4688, hsa-miR-4689, hsa-miR-4690-5p, hsa-miR-4691-3p,
hsa-miR-4691-5p, hsa-miR-4692, hsa-miR-4693-3p, hsa-miR-4693-5p, hsa-miR-4695-5p, hsa-miR-4696, hsa-miR-4697-5p, hsa-miR-4698, hsa-miR-4699-5p, hsa-miR-4700-3p, hsa-miR-4700-5p, hsa-miR-4701-5p, hsa-miR-4703-3p, hsa-miR-4703-5p, hsa-miR-4705, hsa-miR-4706, hsa-miR-4707-3p, hsa-miR-4708-3p, hsa-miR-4710, hsa-miR-4713-5p, hsa-miR-4715-5p, hsa-miR-4716-3p, hsa-miR-4716-5p, hsa-miR-4717-5p, hsa-miR-4719,
hsa-miR-4720-3p, hsa-miR-4722-3p, hsa-miR-4722-5p, hsa-miR-4723-3p, hsa-miR-4723-5p, hsa-miR-4724-3p, hsa-miR-4725-3p, hsa-miR-4725-5p, hsa-miR-4727-5p, hsa-miR-4728-3p, hsa-miR-4728-5p, hsa-miR-4731-3p, hsa-miR-4731-5p, hsa-miR-4732-3p, hsa-miR-4733-3p, hsa-miR-4735-3p, hsa-miR-4735-5p, hsa-miR-4736, hsa-miR-4739, hsa-miR-4740-3p, hsa-miR-4742-5p, hsa-miR-4743-3p, hsa-miR-4743-5p, hsa-miR-4745-3p, hsa-miR-4745-5p,
hsa-miR-4746-5p, hsa-miR-4747-3p, hsa-miR-4747-5p, hsa-miR-4748, hsa-miR-4749-3p, hsa-miR-4749-5p, hsa-miR-4752, hsa-miR-4753-3p, hsa-miR-4753-5p, hsa-miR-4755-3p, hsa-miR-4755-5p, hsa-miR-4756-5p, hsa-miR-4758-3p, hsa-miR-4758-5p, hsa-miR-4760-3p, hsa-miR-4760-5p, hsa-miR-4761-5p, hsa-miR-4762-3p, hsa-miR-4763-3p, hsa-miR-4764-5p, hsa-miR-4765, hsa-miR-4766-5p, hsa-miR-4767, hsa-miR-4768-3p, hsa-miR-4768-5p,
hsa-miR-4769-3p, hsa-miR-4769-5p, hsa-miR-4772-3p, hsa-miR-4772-5p, hsa-miR-4774-3p, hsa-miR-4775, hsa-miR-4776-3p, hsa-miR-4778-3p, hsa-miR-4778-5p, hsa-miR-4779, hsa-miR-4780, hsa-miR-4782-3p, hsa-miR-4783-3p, hsa-miR-4784, hsa-miR-4789-3p, hsa-miR-4789-5p, hsa-miR-4791, hsa-miR-4793-3p, hsa-miR-4793-5p, hsa-miR-4795-3p, hsa-miR-4795-5p, hsa-miR-4796-3p, hsa-miR-4796-5p, hsa-miR-4797-3p, hsa-miR-4797-5p,
hsa-miR-4799-5p, hsa-miR-4801, hsa-miR-4802-5p, hsa-miR-4804-3p, hsa-miR-483-3p, hsa-miR-484, hsa-miR-485-5p, hsa-miR-486-3p, hsa-miR-487a-5p, hsa-miR-487b-5p, hsa-miR-490-3p, hsa-miR-490-5p, hsa-miR-491-5p, hsa-miR-493-3p, hsa-miR-493-5p, hsa-miR-494-3p, hsa-miR-495-3p, hsa-miR-497-5p, hsa-miR-499b-5p, hsa-miR-5001-3p, hsa-miR-5001-5p, hsa-miR-5003-3p, hsa-miR-5004-3p, hsa-miR-5004-5p, hsa-miR-5006-3p,
hsa-miR-5007-3p, hsa-miR-5007-5p, hsa-miR-5008-5p, hsa-miR-501-3p, hsa-miR-5010-3p, hsa-miR-5010-5p, hsa-miR-502-3p, hsa-miR-503-5p, hsa-miR-504-3p, hsa-miR-504-5p, hsa-miR-5047, hsa-miR-505-3p, hsa-miR-506-3p, hsa-miR-506-5p, hsa-miR-507, hsa-miR-508-3p, hsa-miR-508-5p, hsa-miR-5088-3p, hsa-miR-5089-5p, hsa-miR-5094, hsa-miR-510-3p, hsa-miR-510-5p, hsa-miR-511-3p, hsa-miR-512-3p, hsa-miR-512-5p,
hsa-miR-513a-3p, hsa-miR-513a-5p, hsa-miR-513b-5p, hsa-miR-513c-3p, hsa-miR-513c-5p, hsa-miR-514b-5p, hsa-miR-515-3p, hsa-miR-515-5p, hsa-miR-516a-3p, hsa-miR-516b-3p, hsa-miR-517-5p, hsa-miR-5186, hsa-miR-5187-3p, hsa-miR-5189-3p, hsa-miR-5189-5p, hsa-miR-518a-5p, hsa-miR-5190, hsa-miR-5192, hsa-miR-5193, hsa-miR-5194, hsa-miR-5195-3p, hsa-miR-5196-3p, hsa-miR-5196-5p, hsa-miR-5197-3p, hsa-miR-519a-3p,
hsa-miR-519b-3p, hsa-miR-519c-3p, hsa-miR-519d-3p, hsa-miR-519d-5p, hsa-miR-519e-3p, hsa-miR-519e-5p, hsa-miR-520a-3p, hsa-miR-520b-3p, hsa-miR-520c-3p, hsa-miR-520d-3p, hsa-miR-520d-5p, hsa-miR-520e-3p, hsa-miR-520f-5p, hsa-miR-520g-3p, hsa-miR-520g-5p, hsa-miR-520h, hsa-miR-524-3p, hsa-miR-524-5p, hsa-miR-525-3p, hsa-miR-526b-3p, hsa-miR-526b-5p, hsa-miR-527, hsa-miR-532-3p, hsa-miR-541-5p, hsa-miR-542-3p,
hsa-miR-542-5p, hsa-miR-543, hsa-miR-544a, hsa-miR-544b, hsa-miR-545-3p, hsa-miR-545-5p, hsa-miR-548a-3p, hsa-miR-548a-5p, hsa-miR-548aa, hsa-miR-548ab, hsa-miR-548ac, hsa-miR-548ad-5p, hsa-miR-548ae-3p, hsa-miR-548ae-5p, hsa-miR-548ah-3p, hsa-miR-548ah-5p, hsa-miR-548aj-3p, hsa-miR-548aj-5p, hsa-miR-548ak, hsa-miR-548al, hsa-miR-548am-3p, hsa-miR-548am-5p, hsa-miR-548an, hsa-miR-548ap-3p, hsa-miR-548ap-5p,
hsa-miR-548aq-3p, hsa-miR-548aq-5p, hsa-miR-548ar-3p, hsa-miR-548ar-5p, hsa-miR-548as-3p, hsa-miR-548as-5p, hsa-miR-548at-3p, hsa-miR-548at-5p, hsa-miR-548au-3p, hsa-miR-548au-5p, hsa-miR-548av-5p, hsa-miR-548aw, hsa-miR-548ay-3p, hsa-miR-548ay-5p, hsa-miR-548az-3p, hsa-miR-548az-5p, hsa-miR-548b-3p, hsa-miR-548b-5p, hsa-miR-548bb-3p, hsa-miR-548bb-5p, hsa-miR-548c-3p, hsa-miR-548c-5p, hsa-miR-548d-3p, hsa-miR-548d-5p, hsa-miR-548e-3p,
hsa-miR-548e-5p, hsa-miR-548f-3p, hsa-miR-548f-5p, hsa-miR-548g-3p, hsa-miR-548g-5p, hsa-miR-548h-3p, hsa-miR-548h-5p, hsa-miR-548i, hsa-miR-548j-3p, hsa-miR-548j-5p, hsa-miR-548k, hsa-miR-548l, hsa-miR-548m, hsa-miR-548n, hsa-miR-548o-5p, hsa-miR-548s, hsa-miR-548t-3p, hsa-miR-548t-5p, hsa-miR-548w, hsa-miR-548x-3p, hsa-miR-548x-5p, hsa-miR-548y, hsa-miR-548z, hsa-miR-550a-3-5p, hsa-miR-550a-5p,
hsa-miR-550b-2-5p, hsa-miR-550b-3p, hsa-miR-552-3p, hsa-miR-556-3p, hsa-miR-557, hsa-miR-5571-5p, hsa-miR-5572, hsa-miR-5579-3p, hsa-miR-558, hsa-miR-5581-3p, hsa-miR-5581-5p, hsa-miR-5582-3p, hsa-miR-5583-5p, hsa-miR-5584-5p, hsa-miR-5586-3p, hsa-miR-5587-5p, hsa-miR-5588-3p, hsa-miR-5589-3p, hsa-miR-5589-5p, hsa-miR-559, hsa-miR-5590-3p, hsa-miR-5591-5p, hsa-miR-561-3p, hsa-miR-561-5p, hsa-miR-562,
hsa-miR-563, hsa-miR-564, hsa-miR-567, hsa-miR-568, hsa-miR-5680, hsa-miR-5681a, hsa-miR-5682, hsa-miR-5683, hsa-miR-5688, hsa-miR-5690, hsa-miR-5691, hsa-miR-5692a, hsa-miR-5692b, hsa-miR-5692c, hsa-miR-5693, hsa-miR-5694, hsa-miR-5695, hsa-miR-5697, hsa-miR-5698, hsa-miR-5699-3p, hsa-miR-570-3p, hsa-miR-5700, hsa-miR-5702, hsa-miR-5703, hsa-miR-5704,
hsa-miR-573, hsa-miR-574-5p, hsa-miR-575, hsa-miR-576-5p, hsa-miR-577, hsa-miR-578, hsa-miR-5787, hsa-miR-579-3p, hsa-miR-580-3p, hsa-miR-580-5p, hsa-miR-581, hsa-miR-582-5p, hsa-miR-583, hsa-miR-585-5p, hsa-miR-587, hsa-miR-588, hsa-miR-590-3p, hsa-miR-590-5p, hsa-miR-591, hsa-miR-593-5p, hsa-miR-595, hsa-miR-598-5p, hsa-miR-599, hsa-miR-603, hsa-miR-605-3p,
hsa-miR-605-5p, hsa-miR-607, hsa-miR-6071, hsa-miR-6072, hsa-miR-6073, hsa-miR-6074, hsa-miR-6076, hsa-miR-6079, hsa-miR-608, hsa-miR-6081, hsa-miR-6085, hsa-miR-6086, hsa-miR-6089, hsa-miR-6090, hsa-miR-612, hsa-miR-6124, hsa-miR-6127, hsa-miR-6128, hsa-miR-6129, hsa-miR-6130, hsa-miR-6131, hsa-miR-6132, hsa-miR-6133, hsa-miR-6134, hsa-miR-615-3p,
hsa-miR-615-5p, hsa-miR-616-5p, hsa-miR-6165, hsa-miR-619-5p, hsa-miR-620, hsa-miR-622, hsa-miR-623, hsa-miR-624-3p, hsa-miR-625-3p, hsa-miR-625-5p, hsa-miR-626, hsa-miR-627-3p, hsa-miR-629-3p, hsa-miR-629-5p, hsa-miR-633, hsa-miR-635, hsa-miR-636, hsa-miR-637, hsa-miR-640, hsa-miR-642a-3p, hsa-miR-642a-5p, hsa-miR-642b-3p, hsa-miR-644a, hsa-miR-645, hsa-miR-646,
hsa-miR-648, hsa-miR-6499-3p, hsa-miR-6499-5p, hsa-miR-650, hsa-miR-6500-5p, hsa-miR-6502-5p, hsa-miR-6504-3p, hsa-miR-6506-5p, hsa-miR-6507-3p, hsa-miR-6507-5p, hsa-miR-651-3p, hsa-miR-651-5p, hsa-miR-6510-3p, hsa-miR-6510-5p, hsa-miR-6511a-3p, hsa-miR-6511a-5p, hsa-miR-6511b-3p, hsa-miR-6511b-5p, hsa-miR-6512-3p, hsa-miR-6513-3p, hsa-miR-6513-5p, hsa-miR-6514-3p, hsa-miR-6515-3p, hsa-miR-6516-3p, hsa-miR-6516-5p,
hsa-miR-652-3p, hsa-miR-655-5p, hsa-miR-656-3p, hsa-miR-656-5p, hsa-miR-658, hsa-miR-660-3p, hsa-miR-660-5p, hsa-miR-661, hsa-miR-663a, hsa-miR-663b, hsa-miR-664a-3p, hsa-miR-664b-3p, hsa-miR-664b-5p, hsa-miR-665, hsa-miR-670-3p, hsa-miR-670-5p, hsa-miR-6716-5p, hsa-miR-6719-3p, hsa-miR-6720-3p, hsa-miR-6720-5p, hsa-miR-6721-5p, hsa-miR-6722-3p, hsa-miR-6724-5p, hsa-miR-6726-5p, hsa-miR-6727-3p,
hsa-miR-6729-3p, hsa-miR-6729-5p, hsa-miR-6730-3p, hsa-miR-6731-5p, hsa-miR-6732-5p, hsa-miR-6733-5p, hsa-miR-6734-3p, hsa-miR-6734-5p, hsa-miR-6735-3p, hsa-miR-6735-5p, hsa-miR-6736-3p, hsa-miR-6737-5p, hsa-miR-6738-3p, hsa-miR-6738-5p, hsa-miR-6739-3p, hsa-miR-6739-5p, hsa-miR-6741-3p, hsa-miR-6742-3p, hsa-miR-6742-5p, hsa-miR-6743-3p, hsa-miR-6744-5p, hsa-miR-6745, hsa-miR-6746-5p, hsa-miR-6747-3p, hsa-miR-6747-5p,
hsa-miR-6748-5p, hsa-miR-6749-3p, hsa-miR-6751-3p, hsa-miR-6751-5p, hsa-miR-6752-5p, hsa-miR-6753-5p, hsa-miR-6754-5p, hsa-miR-6755-3p, hsa-miR-6756-3p, hsa-miR-6756-5p, hsa-miR-6757-3p, hsa-miR-6758-3p, hsa-miR-6759-5p, hsa-miR-6760-5p, hsa-miR-6761-3p, hsa-miR-6761-5p, hsa-miR-6762-5p, hsa-miR-6763-5p, hsa-miR-6764-5p, hsa-miR-6766-3p, hsa-miR-6766-5p, hsa-miR-6768-3p, hsa-miR-6768-5p, hsa-miR-6769a-3p, hsa-miR-6769a-5p,
hsa-miR-6769b-3p, hsa-miR-6769b-5p, hsa-miR-6770-5p, hsa-miR-6772-3p, hsa-miR-6772-5p, hsa-miR-6773-5p, hsa-miR-6774-5p, hsa-miR-6775-3p, hsa-miR-6777-5p, hsa-miR-6778-3p, hsa-miR-6778-5p, hsa-miR-6779-5p, hsa-miR-6780a-3p, hsa-miR-6780a-5p, hsa-miR-6780b-3p, hsa-miR-6780b-5p, hsa-miR-6781-5p, hsa-miR-6782-3p, hsa-miR-6782-5p, hsa-miR-6783-3p, hsa-miR-6783-5p, hsa-miR-6785-5p, hsa-miR-6787-3p, hsa-miR-6787-5p, hsa-miR-6788-5p,
hsa-miR-6789-3p, hsa-miR-6790-3p, hsa-miR-6791-3p, hsa-miR-6791-5p, hsa-miR-6792-3p, hsa-miR-6792-5p, hsa-miR-6793-5p, hsa-miR-6794-3p, hsa-miR-6794-5p, hsa-miR-6795-3p, hsa-miR-6795-5p, hsa-miR-6796-3p, hsa-miR-6796-5p, hsa-miR-6797-3p, hsa-miR-6797-5p, hsa-miR-6798-5p, hsa-miR-6799-5p, hsa-miR-6800-3p, hsa-miR-6800-5p, hsa-miR-6802-5p, hsa-miR-6803-5p, hsa-miR-6804-5p, hsa-miR-6805-3p, hsa-miR-6805-5p, hsa-miR-6806-5p,
hsa-miR-6807-5p, hsa-miR-6808-5p, hsa-miR-6809-3p, hsa-miR-6809-5p, hsa-miR-6810-5p, hsa-miR-6811-3p, hsa-miR-6811-5p, hsa-miR-6812-5p, hsa-miR-6813-3p, hsa-miR-6813-5p, hsa-miR-6814-5p, hsa-miR-6815-5p, hsa-miR-6817-3p, hsa-miR-6817-5p, hsa-miR-6818-5p, hsa-miR-6819-3p, hsa-miR-6819-5p, hsa-miR-6820-3p, hsa-miR-6821-3p, hsa-miR-6821-5p, hsa-miR-6822-3p, hsa-miR-6824-5p, hsa-miR-6825-5p, hsa-miR-6826-3p, hsa-miR-6827-3p,
hsa-miR-6827-5p, hsa-miR-6828-3p, hsa-miR-6829-3p, hsa-miR-6830-5p, hsa-miR-6831-3p, hsa-miR-6831-5p, hsa-miR-6832-3p, hsa-miR-6832-5p, hsa-miR-6833-3p, hsa-miR-6833-5p, hsa-miR-6834-5p, hsa-miR-6835-3p, hsa-miR-6835-5p, hsa-miR-6836-3p, hsa-miR-6836-5p, hsa-miR-6837-5p, hsa-miR-6838-5p, hsa-miR-6839-3p, hsa-miR-6839-5p, hsa-miR-6842-5p, hsa-miR-6845-3p, hsa-miR-6845-5p, hsa-miR-6846-5p, hsa-miR-6847-3p, hsa-miR-6847-5p,
hsa-miR-6848-5p, hsa-miR-6849-3p, hsa-miR-6849-5p, hsa-miR-6851-5p, hsa-miR-6852-5p, hsa-miR-6853-5p, hsa-miR-6855-3p, hsa-miR-6855-5p, hsa-miR-6857-3p, hsa-miR-6858-3p, hsa-miR-6858-5p, hsa-miR-6860, hsa-miR-6862-5p, hsa-miR-6864-3p, hsa-miR-6865-5p, hsa-miR-6866-3p, hsa-miR-6867-3p, hsa-miR-6867-5p, hsa-miR-6868-3p, hsa-miR-6869-5p, hsa-miR-6870-3p, hsa-miR-6870-5p, hsa-miR-6871-3p, hsa-miR-6872-3p, hsa-miR-6873-3p,
hsa-miR-6873-5p, hsa-miR-6874-5p, hsa-miR-6875-3p, hsa-miR-6875-5p, hsa-miR-6876-3p, hsa-miR-6876-5p, hsa-miR-6877-3p, hsa-miR-6878-5p, hsa-miR-6879-5p, hsa-miR-6882-5p, hsa-miR-6883-3p, hsa-miR-6883-5p, hsa-miR-6884-3p, hsa-miR-6884-5p, hsa-miR-6885-5p, hsa-miR-6887-3p, hsa-miR-6887-5p, hsa-miR-6888-5p, hsa-miR-6889-3p, hsa-miR-6889-5p, hsa-miR-6890-3p, hsa-miR-6891-3p, hsa-miR-6892-3p, hsa-miR-6893-5p, hsa-miR-6894-5p,
hsa-miR-6895-3p, hsa-miR-6895-5p, hsa-miR-7-1-3p, hsa-miR-7-2-3p, hsa-miR-7-5p, hsa-miR-7106-5p, hsa-miR-7107-5p, hsa-miR-7108-3p, hsa-miR-7108-5p, hsa-miR-7109-3p, hsa-miR-7109-5p, hsa-miR-7110-3p, hsa-miR-7110-5p, hsa-miR-7111-3p, hsa-miR-7111-5p, hsa-miR-7113-3p, hsa-miR-7113-5p, hsa-miR-7114-5p, hsa-miR-7150, hsa-miR-7151-3p, hsa-miR-7152-3p, hsa-miR-7152-5p, hsa-miR-7154-3p, hsa-miR-7155-5p, hsa-miR-7156-3p,
hsa-miR-7156-5p, hsa-miR-7157-5p, hsa-miR-7158-3p, hsa-miR-7158-5p, hsa-miR-7160-5p, hsa-miR-7162-3p, hsa-miR-7162-5p, hsa-miR-718, hsa-miR-744-5p, hsa-miR-7515, hsa-miR-759, hsa-miR-760, hsa-miR-761, hsa-miR-762, hsa-miR-764, hsa-miR-765, hsa-miR-766-3p, hsa-miR-766-5p, hsa-miR-767-5p, hsa-miR-769-3p, hsa-miR-769-5p, hsa-miR-7703, hsa-miR-7843-5p, hsa-miR-7845-5p, hsa-miR-7847-3p,
hsa-miR-7849-3p, hsa-miR-7850-5p, hsa-miR-7851-3p, hsa-miR-7852-3p, hsa-miR-7854-3p, hsa-miR-7855-5p, hsa-miR-7856-5p, hsa-miR-7974, hsa-miR-7977, hsa-miR-802, hsa-miR-8052, hsa-miR-8054, hsa-miR-8056, hsa-miR-8057, hsa-miR-8061, hsa-miR-8062, hsa-miR-8063, hsa-miR-8064, hsa-miR-8065, hsa-miR-8068, hsa-miR-8075, hsa-miR-8080, hsa-miR-8082, hsa-miR-8084, hsa-miR-8085,
hsa-miR-8089, hsa-miR-8485, hsa-miR-873-5p, hsa-miR-874-5p, hsa-miR-875-3p, hsa-miR-875-5p, hsa-miR-876-3p, hsa-miR-876-5p, hsa-miR-877-3p, hsa-miR-885-3p, hsa-miR-885-5p, hsa-miR-887-5p, hsa-miR-888-3p, hsa-miR-888-5p, hsa-miR-891a-3p, hsa-miR-891b, hsa-miR-892c-3p, hsa-miR-9-3p, hsa-miR-9-5p, hsa-miR-920, hsa-miR-921, hsa-miR-922, hsa-miR-92a-2-5p, hsa-miR-92a-3p, hsa-miR-92b-3p,
hsa-miR-93-3p, hsa-miR-93-5p, hsa-miR-935, hsa-miR-937-5p, hsa-miR-939-3p, hsa-miR-939-5p, hsa-miR-940, hsa-miR-941, hsa-miR-942-3p, hsa-miR-942-5p, hsa-miR-944, hsa-miR-95-5p, hsa-miR-9500, hsa-miR-96-5p, hsa-miR-98-5p
